Organism: Caenorhabditis elegans
Source: Alliance of Genome Resources disease annotations
Evidence codes: IEA electronic annotation

Associated genes (6):
- ent-1 (Equilibrative nucleoside transporter 3): implicated via orthology, IEA based on SLC29A3 (Hsa)
- ent-2 (Equilibrative nucleoside transporter 3): implicated via orthology, IEA based on SLC29A3 (Hsa)
- ent-3 (Equilibrative Nucleoside Transporter): implicated via orthology, IEA based on SLC29A3 (Hsa)
- ent-4 (Equilibrative nucleoside transporter 1): implicated via orthology, IEA based on SLC29A3 (Hsa)
- ent-5 (Equilibrative nucleoside transporter 1): implicated via orthology, IEA based on SLC29A3 (Hsa)
- ent-7 (Equilibrative Nucleoside Transporter (ENT) Family): implicated via orthology, IEA based on SLC29A3 (Hsa)

Disease: histiocytosis-lymphadenopathy plus syndrome
A syndrome characterized by histiocytosis, hyperpigmentation, hypertrichosis, hepatosplenomegaly, heart anomalies, hearing loss, hypogonadism, and reduced height that has material basis in homozygous or compound heterozygous mutation in SLC29A3 on 10q22.1. This syndrome comprises features from 4 histiocytic disorders that were previously considered distinct: Faisalabad histiocytosis, sinus histiocytosis with massive lymphadenopathy, H syndrome, and pigmented hypertrichosis with insulin-dependent diabetes mellitus syndrome.
Identifier: DOID:0111278
Synonyms: Asrar Facharzt Haque Syndrome; Faisalabad histiocytosis; familial Rosai-Dorfman disease; histiocytosis and lymphadenopathy with or without cutaneous, cardiac, and/or endocrine features, joint contractures, and/or deafness; Histiocytosis with Joint Contractures and Sensorineural Deafness; HJCD
Parent terms: is a autosomal recessive disease; is a sensorineural hearing loss; is a syndrome; is a Sinus Histiocytosis; is a Contracture; is a Hoarseness
